Aspartylglucosaminuria
Homo sapiens, Orphanet rare diseases and associated genes

A rare oligosaccharidosis characterized by facial dysmorphism, progressive intellectual disability and psychomotor deterioration due to accumulation of glycoasparagines in tissues and body fluids.

Identifier: ORPHA:93
Parent terms: is a Oligosaccharidosis; is a Neurometabolic disease; is a Lysosomal disease with epilepsy; is a Rare syndromic intellectual disability without multiple congenital anomalies/dysmorphic syndrome; is a Lysosomal storage disease with skeletal involvement

Associated genes (1):
- AGA (aspartylglucosaminidase): disease-causing germline mutation(s), PMID:11309371
